Organism: Homo sapiens
Source: Enrichr library BioPlex 2017
Set type: proteins that physically interact with the named protein or belong to its complex
Resource: http://bioplex.hms.harvard.edu/

Genes (11):
- ANKRD46 (ankyrin repeat domain 46)
- DKK3 (dickkopf Wnt signaling pathway inhibitor 3)
- COLEC10 (collectin subfamily member 10)
- CPA2 (carboxypeptidase A2)
- VHL (von Hippel-Lindau tumor suppressor)
- APP (amyloid beta precursor protein)
- PRMT7 (protein arginine methyltransferase 7)
- FAM169A (family with sequence similarity 169 member A)
- UST (uronyl 2-sulfotransferase)
- HSPA5 (heat shock protein family A (Hsp70) member 5)
- MYO1F (myosin IF)

Set: INHBE
